Transcription factor: ZNF449 (zinc finger protein 449)
Species: Homo sapiens
Database: ChEA3 tissue library, osteoblast
Content: genes co-expressed with the factor in samples of this tissue

Co-expressed genes (300):
RALGAPB, ZDHHC21, TMEM168, ATP11B, LPGAT1, MAP4K5, FBXO11, SOS1, RNF19A, VPS36, KMT5B, SLC37A3, RIMKLB, CPEB2, SGMS2, FKTN, CCNT2, BMPR2, PAFAH1B1, TMEM267, LATS1, KIAA0232, MYSM1, FHIP2A, RAB3GAP1,
ALDH1L2, PIGK, SLC35B3, GLT8D1, CDC16, CALD1, SENP6, CTD-2623N2.3, ZMYND11, CLCC1, ZFP28, ITFG1, TTC13, ZBED5, COG5, ZNF287, TMX3, ZDHHC17, ZNF25, DPY19L4, HEATR5A, GNAQ, CCDC39, KIF3A, FAM8A1,
SCYL2, FEM1B, TRAPPC11, ATP6AP2, ZNF12, ZC3H7A, GPX8, USP48, PARVA, DPY19L3, NAP1L3, TM9SF3, RNF146, HCFC2, SLC9A6, OGA, ZNF10, NCKAP1, PPP3CB, ATRN, SCAF11, TMEM167B, SEL1L, PTPN21, SMIM14,
UBXN4, DPP8, FBXL17, AKAP11, OR2C3, DNAJC10, COPZ2, ZBTB11, ZFC3H1, DMTF1, PPP2R5E, DNAJB14, LANCL1, TRMT13, COG3, SEC24B, PHKB, PJA2, UBA5, ZNF655, MMGT1, FSTL1, SOS2, MEF2A, TMEM117,
ZNF189, CTTNBP2NL, MAN1A2, KRAS, DCAF17, PREPL, ZNF134, TM9SF2, ABHD13, TMED10, VCAN, ZNF154, HGSNAT, RAB30, TMEM87A, AGL, ZNF84, FBN1, NAPEPLD, CCDC80, CEP290, SLC30A4, NEMF, RNF139, RP11-295P9.13,
FAM91A1, NAALADL2, GPR107, DAAM1, ZNF418, RCOR3, RC3H2, MYO6, ZNF248, STK38, CLIC4, RP1-290F12.3, CCN2, MAP9, RBAK, STAM2, ZNF671, ITGAV, ZHX1, CAMSAP2, SMC5, HYCC2, YAP1, ARFIP1, BCLAF3,
KLHL27, ENTPD5, RNF103, CCDC146, PLEKHA8, WDR26, YTHDC2, MFAP5, EXD2, TOR1B, KLHL20, UBTD2, CAPRIN2, RAB6A, PTPRM, ATF7, FPGT, ZNF662, ANXA9, GSK3B, SIPA1L1, FCHSD2, PJVK, AFAP1, KLHL9,
ODR4, OTUD4, RNF170, MON2, FNBP4, ELMOD2, CCDC186, EXOG, CD58, EDEM3, PEAK1, SH3YL1, DSTNP1, RP11-611L7.2, ZNF615, SEC63, VPS13A, ROCK1, SPOPL, PDLIM5, SRSF11, GOLM2, CAPN7, MAN2A1, TMEM47,
RABGEF1, ZMYM6, EIF4E3, ATAD1, ZNF441, AFF4, TRPC1, NEO1, ADAM9, ZFP3, MARCHF7, TRAF5, PAPSS1, HECTD2, MARCHF6, RAD17, SIKE1, AMMECR1L, XPOT, SYNJ1, NCOA7, MMAA, CCPG1, ZNF577, AP4E1,
RAB2B, KDM1B, CRYGS, CMTR2, ARL6IP5, ARID4B, RNF11, SPIN3, BMI1, GGNBP2, WIPF2, NDFIP1, B3GALNT1, AC068279.3, ZMAT3, RP11-266K4.1, EDIL3, DTWD2, WASL, PRKACB, ENDOD1, EOGT, NKTR, OCLM, ZNF605,
ZNF224, PRKAA1, ZKSCAN8, SHOC2, ZNF18, PPIEL, METTL14, MTDH, NFAT5, DCAF10, AKTIP, GLS, HCG9P5, CLIP1, IFNAR1, FAR1, TBCEL, MYLK4, VEZT, SPAST, SS18, FAM13B, ETAA1, NEK7, TBC1D19,
DDHD2, DCUN1D4, PGAP1, LMO7, ZNF112, ARMCX2, YTHDF3, SH3GLB1, ATL1, BRD10, RNF6, ATF6, SEC24D, NIPBL, RANBP9, GORAB, WWP1, TNKS2, ANKRD6, ARB2A, KIAA0753, GMCL1, ARID4A, PLEKHA1, ZMYM5
